Organism: Homo sapiens
Source: Gene Ontology annotations
Aspect: cellular component
Further genes annotated only to more specific terms: 1032
Evidence codes: IDA direct assay; IEA electronic annotation; IPI physical interaction; NAS non-traceable author statement

Genes annotated directly (10):
- CDK5RAP3 (CDK5 regulatory subunit associated protein 3): part of, IPI PMID:36121123
- DDRGK1 (DDRGK domain containing 1): part of, IPI PMID:36121123
- F13A1 (coagulation factor XIII A chain): part of, NAS PMID:27363989
- F13B (coagulation factor XIII B chain): part of, NAS PMID:27363989
- QTRT1 (queuine tRNA-ribosyltransferase catalytic subunit 1): part of, IPI PMID:20354154
- QTRT2 (queuine tRNA-ribosyltransferase accessory subunit 2): part of, IPI PMID:20354154
- SEPSECS (Sep (O-phosphoserine) tRNA:Sec (selenocysteine) tRNA synthase): part of, IPI PMID:36929010
- THG1L (tRNA-histidine guanylyltransferase 1 like): part of, IDA PMID:21059936
- UBE2I (ubiquitin conjugating enzyme E2 I): part of, IDA PMID:19955185
- UFL1 (UFM1 specific ligase 1): part of, IPI PMID:36121123

Genes annotated directly: part of, IEA (4):
ATG12, ATG5, PIAS4, WDR77

GO term: transferase complex
A protein complex capable of catalyzing the transfer of a group, e.g. a methyl group, glycosyl group, acyl group, phosphorus-containing, or other groups, from one compound (generally regarded as the donor) to another compound (generally regarded as the acceptor).
Identifier: GO:1990234
Parent terms: is a catalytic complex
Child terms with annotated genes: ubiquitin ligase complex (414); EKC/KEOPS complex (5); glycosylphosphatidylinositol-N-acetylglucosaminyltransferase (GPI-GnT) complex (7); palmitoyltransferase complex (11); acetolactate synthase complex (1); CAAX-protein geranylgeranyltransferase complex (2); glycine cleavage complex (3); protein farnesyltransferase complex (2); Rab-protein geranylgeranyltransferase complex (4); oligosaccharyltransferase complex (13); fatty acid elongase complex (2); protein N-acetylglucosaminyltransferase complex (1); ubiquitin conjugating enzyme complex (9); mannosyltransferase complex (8); 4-aminobutyrate transaminase complex (1); polyprenyl diphosphate synthase complex (4); Atg12-Atg5-Atg16 complex (6); methyltransferase complex (115); fatty acid beta-oxidation multienzyme complex (3); GPI-anchor transamidase complex (5); oxoglutarate dehydrogenase complex (8); methionine adenosyltransferase complex (3); transferase complex, transferring phosphorus-containing groups (329); SUMO ligase complex (13); tRNA-guanine transglycosylase complex (2); 2-(3-amino-3-carboxypropyl)histidine synthase complex (2); ATP-dependent citrate lyase complex (1); branched-chain alpha-ketoacid dehydrogenase complex (4); oxoadipate dehydrogenase complex (3); acetyltransferase complex (118); sulfurtransferase complex (7); GTPBP3-MTO1 complex (2)
